GO term: positive regulation of mast cell proliferation
Species: Mus musculus
Database: Gene Ontology annotations
Description: Any process that activates or increases the rate or extent of mast cell proliferation.
Identifier: GO:0070668
Synonyms: up regulation of mast cell proliferation; up-regulation of mast cell proliferation; upregulation of mast cell proliferation
Parent terms: is a positive regulation of leukocyte proliferation; is a regulation of mast cell proliferation
Regulates: positively regulates mast cell proliferation
Aspect: biological process
Evidence codes: IDA direct assay; IMP mutant phenotype; ISO sequence orthology

Genes annotated directly (4):
- Stat5a (signal transducer and activator of transcription 5A): acts upstream of or within, IMP (positively regulates mast cell proliferation) PMID:15947484
- Lyn (Lyn proto-oncogene, Src family tyrosine kinase): involved in, ISO
- Il3 (interleukin 3): acts upstream of or within, IDA (positively regulates mast cell proliferation) PMID:12714518; IDA (positively regulates mast cell proliferation) PMID:15947484
- Kitl (kit ligand): acts upstream of or within, IDA (positively regulates mast cell proliferation) PMID:15947484
